renal medullary capillary
Mus musculus, Alliance of Genome Resources curated wild-type expression

Identifier: EMAPA:30043
Parent terms: is a renal capillary; part of renal medullary vasculature; part of renal vasculature; part of renal small blood vessel
Child terms with annotated genes: outer renal medulla vasa recta (1); medullary ray (1)
Aspect: anatomical structure

Genes expressed here (29):
- Ly6a (lymphocyte antigen 6 family member A): (TS28, RNA in situ)
- Tead1 (TEA domain family member 1): (TS27, RNA in situ)
- Fblim1 (filamin binding LIM protein 1): (TS27, RNA in situ)
- Rgs5 (regulator of G-protein signaling 5): (TS23, RNA in situ)
- Egr1 (early growth response 1): (TS23, RNA in situ)
- Ldha (lactate dehydrogenase A): (TS28, RNA in situ)
- Angpt2 (angiopoietin 2): (TS27, RNA in situ) PMID:10446940
- Spi1 (Spi-1 proto-oncogene): (TS23, RNA in situ)
- Heyl (hairy/enhancer-of-split related with YRPW motif-like): (TS23, RNA in situ)
- Mafb (MAF bZIP transcription factor B): (TS27, RNA in situ)
- Sox18 (SRY (sex determining region Y)-box 18): (TS23, RNA in situ)
- Angpt1 (angiopoietin 1): (TS27, RNA in situ) PMID:10446940
- Slc14a1 (solute carrier family 14 (urea transporter), member 1): (TS28, RNA in situ)
- Aqp1 (aquaporin 1): (TS23, immunohistochemistry) PMID:39137214; (TS23, immunohistochemistry); 5 more
- Epas1 (endothelial PAS domain protein 1): (TS27, RNA in situ)
- Actc1 (actin, alpha, cardiac muscle 1): (TS28, RNA in situ)
- Rassf9 (Ras association (RalGDS/AF-6) domain family (N-terminal) member 9): (TS26, RNA in situ)
- Agtr2 (angiotensin II receptor, type 2): (TS27, RNA in situ) PMID:7731139
- Plat (plasminogen activator, tissue): (TS26, RNA in situ)
- Cd34 (CD34 antigen): (TS27, immunohistochemistry) PMID:10446940
- Tek (TEK receptor tyrosine kinase): (TS27, immunohistochemistry) PMID:10446940; (TS27, RNA in situ) PMID:10446940
- Id3 (inhibitor of DNA binding 3): (TS23, RNA in situ)
- Sox7 (SRY (sex determining region Y)-box 7): (TS23, RNA in situ)
- Bcl6b (B cell CLL/lymphoma 6, member B): (TS23, RNA in situ)
- Pecam1 (platelet/endothelial cell adhesion molecule 1): (TS28, RNA in situ)
- S100a10 (S100 calcium binding protein A10 (calpactin)): (TS26, RNA in situ)
- Gsn (gelsolin): (TS28, RNA in situ)
- Ncoa3 (nuclear receptor coactivator 3): (TS27, RNA in situ)
- Nfkb2 (nuclear factor of kappa light polypeptide gene enhancer in B cells 2, p49/p100): (TS27, RNA in situ)

Further genes annotated to more specific terms (1):
- Adh1 (alcohol dehydrogenase 1 (class I))
